interleukin-8 receptor activity (GO:0004918)
Mus musculus, miEAA, GO Annotations indirect mature

microRNAs (14):
mmu-miR-27b-3p mmu-miR-1933-3p mmu-miR-3473d mmu-miR-466g mmu-miR-509-5p mmu-miR-673-5p mmu-miR-27a-3p mmu-miR-3066-5p mmu-miR-129-1-3p mmu-miR-590-3p mmu-miR-129-2-3p mmu-miR-674-5p mmu-miR-453 mmu-miR-434-3p
